Organism: Homo sapiens
Source: MSigDB 2026.2.Hs, Human Phenotype Ontology

Members (21):
AK9 BRWD1 CCDC34 CCIN CFAP206 CFAP251 CFAP47 CFAP54 CFAP57 CFAP61 CFAP91 DNAH1 DNAH10 DNAH12 DNAH8 DNHD1 FSIP2 IFT74 SSX1 STK33 WDR19

Gene set: HP_IRREGULARLY_SHAPED_SPERM_TAIL
Irregularly shaped sperm tail. Irregular or changing caliber (diameter) along the tail of the sperm. [PMID:26472152]
Exact source: HP:0033393
